Organism: Bos taurus
Source: Gene Ontology annotations
Aspect: biological process
Evidence codes: IEA electronic annotation; ISS sequence or structural similarity

Genes annotated directly (2):
- CRYAA (crystallin alpha A): involved in, IEA
- CRYAB (crystallin alpha B): involved in, ISS

Further genes annotated to more specific terms (19):
- ALDH7A1 (aldehyde dehydrogenase 7 family member A1)
- APOD (apolipoprotein D)
- ARFIP1 (ADP ribosylation factor interacting protein 1)
- ARHGAP1 (Rho GTPase activating protein 1)
- BARD1 (BRCA1 associated RING domain 1)
- CABP1 (calcium binding protein 1)
- CHP1 (calcineurin like EF-hand protein 1)
- FAM76B (family with sequence similarity 76 member B)
- FERMT1 (FERM domain containing kindlin 1)
- INSIG1 (insulin induced gene 1)
- NUP153 (nucleoporin 153)
- PARK7 (Parkinsonism associated deglycase)
- PLN (phospholamban)
- RAB23 (RAB23, member RAS oncogene family)
- SNX12 (sorting nexin 12)
- TPR (translocated promoter region, nuclear basket protein)
- UFM1 (ubiquitin fold modifier 1)
- VPS35 (VPS35 retromer complex component)
- YWHAB (tyrosine 3-monooxygenase/tryptophan 5-monooxygenase activation protein beta)

GO term: negative regulation of intracellular transport
Any process that stops, prevents, or reduces the frequency, rate or extent of the directed movement of substances within cells.
Identifier: GO:0032387
Synonyms: down regulation of intracellular transport; down-regulation of intracellular transport; downregulation of intracellular transport
Parent terms: is a regulation of intracellular transport; is a negative regulation of cellular process; is a negative regulation of transport
Regulates: negatively regulates intracellular transport
Child terms with annotated genes: negative regulation of nucleocytoplasmic transport (12); negative regulation of intracellular protein transport (11); negative regulation of cargo loading into COPII-coated vesicle (1); negative regulation of calcium ion import into sarcoplasmic reticulum (1); negative regulation of vacuolar transport (1); negative regulation of retrograde transport, endosome to Golgi (1); negative regulation of early endosome to late endosome transport (1); negative regulation of endocytic recycling (2)
